N-acetylglucosamine biosynthetic process
Homo sapiens, Gene Ontology annotations

The chemical reactions and pathways resulting in the formation of N-acetylglucosamine. The D isomer is a common structural unit of glycoproteins in plants, bacteria and animals; it is often the terminal sugar of an oligosaccharide group of a glycoprotein.

Identifier: GO:0006045
Synonyms: N-acetylglucosamine anabolism; N-acetylglucosamine biosynthesis; N-acetylglucosamine formation; N-acetylglucosamine synthesis
Parent terms: is a N-acetylglucosamine metabolic process; is a glucosamine-containing compound biosynthetic process
Aspect: biological process
Evidence codes: IEA electronic annotation

Genes annotated directly (2):
- GNE (glucosamine (UDP-N-acetyl)-2-epimerase/N-acetylmannosamine kinase): involved in, IEA
- NANP (N-acetylneuraminic acid phosphatase): involved in, IEA
